# branched-chain-amino-acid:2-oxoglutarate transaminase activity

Organism: Sus scrofa
Source: Gene Ontology annotations
Aspect: molecular function
Evidence codes: IEA electronic annotation

Catalysis of the reaction: a branched-chain amino acid (L-leucine, L-isoleucine and L-valine) + 2-oxoglutarate = L-glutamate + a 2-oxocarboxylate derived from the branched-chain amino acid.

Genes annotated directly (2):
- BCAT1 (branched chain amino acid transaminase 1): enables, IEA
- BCAT2 (branched chain amino acid transaminase 2): enables, IEA

Identifier: GO:0004084
Synonyms: branched-chain amino acid aminotransferase activity; branched-chain-amino-acid transaminase activity
Parent terms: is a amino acid transaminase activity
Child terms with annotated genes: L-leucine:2-oxoglutarate transaminase activity (2); L-valine:2-oxoglutarate transaminase activity (2); L-isoleucine:2-oxoglutarate transaminase activity (2)
